Phosphorylation of Emi1
Homo sapiens, miEAA, miRPathDB Reactome mature

microRNAs (2):
- hsa-miR-410-3p
- hsa-miR-193b-3p
